Organism: Homo sapiens
Source: Harmonizome dataset ENCODE Transcription Factor Binding Site Profiles (part 1 of 2)
Set type: transcription factor binding site profile
Association: gene-transcription factor binding site profile associations by binding of transcription factor near transcription start site of gene in cell line
Measurement: transcription factor DNA-binding by ChIP-seq

Genes (5535):
UTP25 STRA13 H3C15 SS18 TFCP2 BTBD1 EIF1B FMC1 UBE2H MIR1470 LMTK3 RIF1 MAPK8IP3 POLR2F CETN3 SNORD104 CEP95 CEPT1 UBA1 MRPL20 FTO ZNF317 SLC35A5 AQR MRPL39
PRR12 COPB2 SNAR-A2 MORF4L2 PCM1 FEM1B FIS1 GPS2 WARS2 ABCA11P NAXD TBC1D31 SNORA7A PARP6 IAH1 RNF25 SMYD4 DPY19L3 TXNDC9 MIR1539 AMN1 DNAJB5 BYSL AP2B1 SLC35A4
SLF1 INO80C ARK2N DCPH1 RABGGTB ZNF239 LOC100505622 RANGAP1 CASC3 EIF4E2 PCBP1 SNORD43 TTC8 CENPK C2orf68 CAND1 RRP12 ZNF547 RBM38 FZR1 KRABD4 SLC33A1 GRK6 NCSTN DCUN1D4
SRSF7 EXOC3-AS1 HROB MRPS31 DERL2 CEP76 NDUFB8 LACTB FBXO28 TBC1D14 TTC1 MIR3652 MIR3656 CASP9 ACTR1A POLR2K ATP6V1G1 NRF1 SCAMP4 LMAN2 INTS1 RPL15 SMC4 HSPE1-MOB4 SMARCAL1
CCDC191 MYL6B PPIH PRMT9 DUSP10 RARS1 SNORD1C DRC2 KIF13B RTF2 PAFAH1B3 FBXO17 C6orf120 MASTL NUP205 SPCS2 NT5C EFCAB14 ZNF668 TOPORS ORC4 DHX38 MIR1204 PCBP2 FBXW9
RSAD1 NUBP1 THYN1 ACAD11 CD68 DDX25 ZNF527 RPP14 ALG3 CCAR1 RPS27L CHUK TUBGCP6 RPL13AP5 RNASEH2A POLR1G TRIR FAM131A XRCC5 MRPL43 TVP23C BLTP2 FYCO1 ARHGDIA VAC14
TP53 ZSCAN20 KCTD21 CCDC22 CHMP2B C6orf52 TRIM4 SDF2 APBB2 RPS7 GGA1 CTCF SNORD45A ZNF655 ZNF197 CGGBP1 MAGEF1 CALR3 PEMT RPL29 BBS10 MAZ QRSL1 PPP4C AEBP2
CCDC71 SDR39U1 ACP6 CHLSN DDB1 GOPC RPS6KB2 GEMIN2 DUSP12 CLIP1 MRPL54 SKP1 TBC1D22A FIGNL1 MACROD1 NDUFB10 ZBTB7A ZNF143 USPL1 XPC CSNK1G1 PRUNE1 RPE FN3KRP CHPF2
TMEM120B PAXIP1 STIP1 ERLIN1 DNAJC27-AS1 MIR1292 AGBL3 PTGES2 SLC25A44 SYS1-DBNDD2 APMAP PURB MTCH1 THAP4 RPL35 SEC22B AFG3L1P DNAJA1 HNRNPH1 PA2G4 TSC2 ACSF3 SURF4 IFT46 RPL32P3
PFDN1 MIPEP LYPLA2 INAVA EIF3I LAMTOR1 TAF12 SNORA24 MIR636 TMEM91 PGS1 RPS27A FERRY3 CCDC12 NDUFS6 EEF1AKMT2 ORMDL3 MKS1 HADHA PTMA DEDD2 HNRNPUL1 CTSL AP2A1 FARSB
HSPBAP1 FUT2BP MTMR8 ARHGAP19-SLIT1 LRRC41 SNX14 PQBP1 B9D2 TMED7 RFC3 YAE1 NOS3 MFAP3 ZNF569 TRNT1 MRPS23 ELAC1 ISY1-RAB43 SAMM50 FBXL19 FBXO45 LRGUK BCAS3 KPNA6 HYCC2
PHF6 MON1B NDC1 ODAD3 LOC100288842 CIAO1 DOCK4 ZNF815P DHX40 ATAD2B LHPP USP31 ISG20L2 LOC100499484 ITGB3BP TMA7 ZNF778 NEK11 BRD3OS PRICKLE4 MORN2 MIGA1 ZNF26 KLHL24 BABAM2
SMARCE1 WRAP53 PCGF6 RASAL2 ZNF283 SLC25A45 EFCAB13 PBK RSPH3 ZNF10 OSCAR LOC100288069 DMWD C10orf88 UBAP2L SNRPA ZNF557 GPATCH3 YOD1 SNORA64 SETD3 SH3BGRL2 FOSL1 CDC25A UQCRB
LEO1 ATAD5 TUBGCP2 DRAM2 ATPSCKMT ZFYVE1 SUZ12P1 PRDM15 ING1 NCBP3 BDH2 LCLAT1 RANBP6 DLD HNRNPC PIH1D1 RAB34 C5orf15 KNOP1 TMEM106B UBA52 MIR191 TMEM161A MED29 NAT10
CTDNEP1 OCIAD1 KBTBD8 PEX6 KPNA1 RHBDD3 EXOC3L1 ZNF846 GSK3A H2AC11 PAIP2 FAM174A RBM12 ITGB1BP1 TTLL11 ZFAT LZTR1 CRAT ALKBH2 P4HB MAML3 QTRT2 CNOT9 BIVM SESN2
ARID3B RRAGA TBC1D13 AP3M1 CAB39 QRICH1 ABCB8 TBC1D17 ZMAT5 IGF2BP1 DNAJC25-GNG10 RDH14 POMP WASHC5 MTF2 RBM3 SNORD77 WWOX FRA10AC1 SUPT6H LOC100379224 CSRNP2 LPXN LRRFIP2 TP53TG3
PDCL ASXL2 TTLL12 LMTK2 TMEM208 TTC9C MTHFD2L CHORDC1 MIEF2 SNRPD1 EXOC2 NOP16 CCNC POLR2C CYREN WASH3P SLC25A39 THOC1 COG3 MMAB E4F1 PRR11 AHDC1 DNAJC25 FCHSD2
HASPIN EMC3 CUL2 RRN3P1 ZNF189 IFT70A NDUFAF1 BCL2L12 RBM45 POU2F2 MTRES1 ELP5 ZBTB41 INTS15 DET1 SLC25A32 SF3B3 CTNS FOXO4 NEURL2 SLC35A1 DTWD1 WBP11 BBIP1 MCM8
ELOC CANT1 RUNDC1 CSAD ZNF830 HDAC6 BRWD3 NEK9 IKZF5 ZZEF1 GOLGA3 SH3BP5L ZMAT2 HNRNPH2 ARPC4 UBC AP5M1 HGS PKNOX1 SLC25A19 PSMD4 ERRFI1 ZNF222 MRPS27 LARS1
POC1B ZHX1 DENND1A ARV1 RPN2 MIR4472-2 SNORA71E KRABD3 INTS2 ID1 UBL7 MEA1 PYY2 GFM1 KDM6B TAF6 KHDC4 ACTR6 GTPBP10 NAA30 LOC100128164 PTRH1 DDX54 RPIA OSGEPL1
RAB1A MOB3A IWS1 PPAN-P2RY11 OBI1 MIB2 VMA12 RNF111 SMCR8 TWNK TKFC POLR1B PSMD2 AP1M1 ATR ATP13A1 KRIT1 TOMM6 SNORD95 HILPDA TMEM150A MPV17 MARCHF5 PRPF8 COASY
CCDC85C NOL6 ZNF354A EMC8 R3HCC1L KCTD5 ZNFX1 NOC2L MPC2 ZNF782 FEM1A FAM43A CBX1 PSD SAMD10 ZNF134 GTF2IP1 UPF2 S100A10 EID2B SPHK2 MAPKAP1 ABCA3 SLC29A2 DNLZ
SUFU SMIM19 TRIM11 ATP5F1D SPECC1 PPFIA3 AP4B1 CLINT1 SIRT2 ALKBH6 ABCF3 POGLUT1 KIFC2 CLDN12 ZNF324B SGO1 TOB2 ENTPD3-AS1 LOC100289361 CBLL1 SMIM12 SYNRG PER2 MCAT SLC35E2B
POLR2M METTL5 YIPF2 NUP214 ADSS2 TIMM23 LIAS TSSC4 TTI2 AKR1B1 SPTY2D1 RBBP6 TFAP4 WDHD1 FDXACB1 CYB561D2 CFAP65 MRPL32 GABPB2 SART1 ZNF589 SNAPIN METTL9 PMPCB COX18
TIGD6 IRGQ SNORD61 MYBBP1A GPS1 TMEM161B ARHGAP11A DPP3 TTC31 RRN3 KGD4 SLC31A1 TUFM KAT2A SNORA21 ATL2 ZNF629 FAM229B TRMO CEP170 PPT1 DDX19A CHD8 TBC1D2B CCAR2
NDUFB9 SHPRH RNF185 SOCS5 EXOC7 MRPS25 UBE2N NECTIN3 ACAA1 IFT74 MRPS24 CYP51A1 SPSB3 ZNF251 GPR137 MIR425 ACYP2 TOR1AIP2 TMEM126A MAX PRPF4 PRPF40A CCDC174 WDR75 WDR5B
RBM28 NOP53 PSMB4 TEFM ADGRF3 RNF126 KLHDC2 HMG20A METTL2B GTF3C2 PABPC1 PTRH2 TMEM168 SLC4A2 ATP6V0A2 TIMM29 B4GALT3 EIF3B TMEM67 AP4E1 NR2C1 RETSAT RHEB SIN3A RHOT1
PWP1 GTPBP8 CLCN6 TEN1-CDK3 RAB28 MIR4784 POP4 TXNL4A CHERP RPL36A-HNRNPH2 RBMX SCO1 C9orf78 CDCA7L PCYT1A C19orf53 PRKCE RCCD1 FKBPL PMF1 LAMA5 ZNF81 SURF6 CCDC167 YWHAG
GNB2 FRAT1 NSUN6 UBE2V1 TRIM52 NDUFA5 ALG10 CCT2 FAM193B IQCE CABLES1 ATG2A ACTR8 ANKHD1-EIF4EBP3 PEX13 ASAH2B LEMD3 XRRA1 TSLIG3A SEL1L RARB EMSY CCNK NOLC1 GTF2H2C_2
EIF1 SNORD42B TAF2 MRPL11 UBA6 POMZP3 POLR3G ZFP14 SOCS4 SRPRA ZNF165 RPL14 LYRM4 RPH3AL ASTE1 MDH1B AGGF1 RBAK TCF7L1 AARS2 TRIP13 CCDC180 EML6 BCKDK GET3
CCT3 MIR4434 FRAT2 STMP1 LOC100507217 ZNF394 WNK1 AKT1S1 MTERF1 MGAT1 MRPS33 SMARCC2 EIF4A1 ZSCAN12 OSER1 HCFC2 PTEN ZCCHC14 AATF SLC37A3 RPL12 POLR3E DPH5 SPATA33 WASF2
MCM7 VDAC2 PC CACUL1 GPBP1L1 NDUFAF6 ZNHIT6 MIR4727 MRPS28 APOO USP19 MIR2861 AIMP1 TYW1B RBL1 SKA2 TRAPPC9 CWC15 PFKM QPCTL RNMT TMEM179B TRUB2 WASF1 COXFA4
ZNF333 YLPM1 LIPT1 RPS16 ZNF473 ZBTB6 SPCS1 PPP4R3A NEURL4 SZRD1 NLK GNL3 MINDY1 GNRHR2 NARS1 ECHDC1 MPND PPP6R1 GOT2 TAF3 MRPL12 NABP2 COQ4 PARP2 ZNF331
LLPH FTSJ1 PRPF3 CCDC163 HNRNPU TMEM128 TM9SF3 WASH7P PKIG CELF1 RNF103-CHMP3 WRN RAD21 POLA2 PGBD2 NDUFS3 HEATR5A C2CD3 NEDD8 SNORD29 MRPL55 PEX10 TNRC6B PIGM MTG2
WDR70 TNFAIP1 MIR659 TRIM16 PPP2CB LUC7L ZFAS1 USP37 AKR1E2 MAD2L1BP HSPA2 GUSBP1 SEC13 MRPL42 MTHFSD CNEP1R1 CDIPT ID2 LINS1 GRN ZC3H15 TAF8 TARS1 AFTPH NME7
SMIM20 AJUBA CIPC RPP30 NOXA1 CEP20 SPEF2 SLIRP PRDM10-DT BOLA1 RIMOC1 NOC3L ZNF175 ANKRD16 TOB1 CEP57L1 CLUH ZNF226 BLCAP PDCD11 PSMD11 GCLC TPGS2 ANAPC13 PSMD10
SRD5A1 ACP2 CASTOR3P EXOSC8 MRPL45 ADAR ZFYVE27 SNORD60 CPPED1 XPNPEP3 CFAP298 LSM10 ZNF717 NCAPD2 GTF2IRD2 MIR4426 LONP1 LASP1 ZNF692 PXT1 SNORD74 ISG20 KIF23 FRMD6-AS1 TIMM17A
UBE2G2 UBE2B GATAD2B CD164 METTL26 FLCN NOC4L EPCIP-AS1 FBXO31 TIMM13 OGFOD1 SLC25A23 AKAP17A LOC728613 NEK2 DNAJB9 WASHC2C ELP3 SAE1 MIR4678 ZNF862 ARPC5L SMAD5 AK8 PCGF2
RHBDD1 UBL3 SHKBP1 TUBGCP3 EIF2B5 PSMB6 GARIN5A CCDC18 MIR3687-1 WDR37 MICOS13 ZBTB8B GEMIN8 APLF RMND5B COA3 HECTD3 DNAJA2 VWA8 FTSJ3 FGFR1 TRAPPC14 YARS2 ZMPSTE24 MAPKAPK5
SNRPD2 USP36 KIF3B BBS4 FRG1 NPL MLH1 SLC71A3P CEP104 RECQL DNM1 ZNF613 FBF1 NUP54 EME1 SEMA4B LRRC47 SNORD68 NTAN1 CALM3 OPHN1 RTCA THSD1P1 FOXK2 KIF9
CDC37L1 FBXO24 THUMPD3 ZNF121 SURF2 LRRC46 DERL1 CENPE TERF2IP NSUN5 APBB3 ZNF195 SULT2B1 NECTIN2 HIGD2B PEX1 TK1 PARD6A ZNF436 CIRSR PCNP ELF3 GORASP1 RAB5B CAP1
SUDS3 ZNF646 GABPB1 PNKP GSTO2 STARD3 SGSM2 PUS1 RPL26L1 CCT7 TAF1A SDHD TTC21A ARMH3 ALG9 DNAJC7 WDR62 ABCA17P GPHN FAM110A RSU1 PELI1 ATP6V1H EXOSC3 NDUFB1
SUPT16H RAD21-AS1 RSBN1 COTL1 SELENOI ARIH1 CWF19L2 ERF PAGR1 SNORA17B PANK4 PDHA1 DNAJC11 ABL1 RPL11 MEN1 DSTYK ZFC3H1 HNRNPA1L2 CNIH4 GOT1 ARSK ZNF584 MED25 AIFM1
MTREX LRRC59 KIF18B LENG8 SIGMAR1 SMAD5-AS1 TRAIP PYM1 MAPKAPK5-AS1 TSPAN4 SZT2 SLC49A4 CNOT3 ATG9A RAD9A BUD13 WDFY2 RPS6KC1 HEATR1 CDC123 ZNF653 RGS5 KBTBD4 PEX26 ZNF615
PPIL2 TSLIG1 ZBTB26 PPTC7 RPL36 BTAF1 DNAJC17 SPRING1 SMG9 NUP58 DPP8 ATG4A MCM3AP CDC27 HDAC2 TOP3B COPS7A ALG2 RPS9 STX4 TRAPPC6B HSPE1 PACC1 RPS14 RAD52
ANKRD27 DUS4L UROD LOC439994 NANP RALGAPB TFB2M MRNIP B3GALNT2 PDAP1 QARS CLNS1A TIMMDC1 RETREG2 CMAS ELK4 S100A13 ORC3 LOC100287944 RNF167 ATP5PF UBQLN4 ELP2 MST1P2 PSMC3
ANTKMT PIGV CHMP5 DDOST NDUFA12 TMBIM6 LYSMD2 SNORA44 PIGG ZNF546 MRPL45P2 BBS5 ACD C11orf68 TTC17 DHX9 MRS2 OGA UCHL3 APOOL MBD1 NFKBIB SREK1 ALDH16A1 INTS14
USP14 TMEM167A POC5 ZNF84 LMBRD2 ADO CRELD2 MYD88 CIZ1 MKRN2 MORF4L1 TMEM87A CCDC47 CDK10 LIG4 TMEM9B PARK7 UTP18 DNAAF2 PCGF1 RBM22 TOP3A SNORD59A CSTF1 ZNF358
LOC100133315 MALSU1 NAF1 NOAZFP STYXL1 ZDHHC7 CDNF MEIG1 HSPA5 THEM4 MARCHF8 C19orf44 SAXO2 RAD54L MRPS17 H1-2 TSLIG2 NGDN PEX7 ZNF37BP ZCRB1 RANBP1 TXNL1 LGALS8-AS1 SNHG3
MFAP1 SETD1A MAOA UNC50 FAM120C MTFP1 GUSB PRKRIP1 TMEM160 SETMAR ZFPL1 TRMT10C ASAH1 STK10 SCYL3 RAVER1 MMGT1 MED15 SLC60A2 SUGT1 NEMF RPL19 SRSF9 C9orf43 JMJD4
NOL9 SNORD2 FBXW8 NKAPP1 ARL1 WDR13 FRG1BP PIGO CRBN UBALD1 RSL24D1 SF3B4 NDRG3 DYNC2I1 LOC145783 GTF2H2B IFT20 GLT8D1 LATS1 TMEM109 C6orf62 UTP15 FGA HIKESHI PPP1R12B
STEEP1 AK9 PLEKHA8 FKTN HPS4 DOT1L NOB1 NUP155 PIGS CYB5R5 ZNF461 POLR2I NT5C3A ZNF767P RBL2 C5orf22 MYL12A BCAT2 SLC25A53 GANC FKBP2 RABL2A VMAC SNORD55 ZNF417
CHMP3 RAB8B TMEM14C CAPRIN1 ZNF133 DPF1 POLG2 PSMA2 RIN2 LRRC37A3 ZMIZ1 CFDP1 ATF5 CDK5 TTC14 ZNF234 PPIEL FNBP4 HCFC1R1 KDM8 CDC40 TMEM256-PLSCR3 ENOX2 NUP37 TMF1
PPP2R5E NSA2 PRKCI NUDT6 ZNF696 H4C14 FAN1 DCTN6 RBM25 MTPAP MLEC SPRTN PIK3CA MISP SETDB2 ZW10 TRAPPC2L EXOSC10 POLRMT CFAP418 YJU2 FKBP15 TRIM46 BCKDHA H2BC11
ZNF883 EGLN2 TYW5 URB2 SEC31A HSD11B1L PHPT1 GMCL1 SUGCT SNHG1 CHCHD3 ZNF568 FAM120B RPS15A MCTS1 CDC23 THAP11 ZNF112 THAP2 EHMT1 HNRNPL ECD VRK3 SMU1 CREB3L4
BZW2 ZFP1 HEXA-AS1 TMCO1 MRPL22 TTC13 TGS1 MRPS15 ARL16 TBC1D19 MIR4754 VMA22 USP3 ANGEL2 SYDE1 VTRNA1-1 HNRNPAB ABHD17B MGME1 DCAKD MIR4523 STT3A STX16 WDR43 KDM4D
ARID5A SMARCAD1 DOLK IRF3 VIPAS39 GPRASP3 PDSS1 ZNF219 TMEM167B APBA3 HBS1L DUS3L TATDN3 PMS1 CALCOCO1 MAP2K5 COPA DOLPP1 PIP4P1 GATC PHF7 FAM120A TMEM198B LOC100133091 DZANK1
ZNF17 SNHG29 MIR1538 PLGRKT TRMT112 GOLT1B GID8 CNOT8 ZNF594 TTC32 AKT2 TMEM234 C6orf89 MIR4664 LRR1 MPDU1 SLC52A2 KIF20A ZNF229 PNPLA4 USP9X RABL2B CLPP EIF2A RABL6
ZWILCH GCNT3 CCNT2 ASH2L GSPT1 HSPB9 EIF2S3 NBPF15 CALU KARS1 EWSR1 ZNF583 SYT3 USP35 LOC728554 LUC7L2 PSCA KCNN3 LSM1 ZNF530 RNF141 FUS CDK5RAP2 TRIM25 RBM19
UBE2F EIF6 TAMM41 LOC150776 UBL5 EME2 WDR83OS MIR3610 IFTAP MAP3K11 CINP ACO2 TRAPPC4 UBFD1 ANKRD12 SLX1B-SULT1A4 CLCN2 RNASEK-C17orf49 PCED1A MTF1 ZNF837 ZNF335 CDT1 BRI3BP PSMB5
SRSF1 MRM2 UCHL5 REPIN1 PIN4 YIF1A FAM168B CENPL NAPB FBXO48 SEMA3C ATPAF2 C17orf100 TRPC4AP ZNF688 ANKS3 LDHB WDR48 APPL2 DDX28 CASP8 EXOC5 TTF1 C11orf24 VPS41
TDG CZIB SRCAP SMIM13 FITM2 LSM4 AXDND1 PLAA ANKHD1 DMXL1 SEC11A ZNF174 GPR32 UHRF2 RNF220 CEP44 NBAS DEPTOR OXLD1 UBE2D2 KCTD18 NUTF2 XPOT MED26 BABAM1
RIDA ANAPC5 CEP192 MED22 BACE1 C2CD5 CALM2 KIAA0586 ARFIP1 PHB2 PARS2 ZNF607 ZNF678 MIR3193 FEN1 EIF3L TDP2 SNORD75 BAD ZDHHC1 EFTUD2 R3HCC1 BORCS8 VPS26A CARD8-AS1
CCDC51 LRWD1 RCN3 ZNF658 TRMT13 NUCB1 PRPF6 H4C8 WDR74 PCBP1-AS1 SLC38A12 CFAP46 TENT2 LAMTOR3 MIEF1 NFE2L2 ZNF182 UBE2I KIAA1191 INTS12 ATF1 RBM4B TEN1 ZNF276 CIAO3
PGGT1B H2AC17 WARS1 DKK1 PPP1R9B CLASRP C12orf57 MACROH2A1 TTLL1 TAF15 NEK4 ESR2 ZNF689 KRT8 VPS35L SNORD25 SPPL3 CIC NUFIP1 CUL4A TFPT LSM14A TLN1 PALB2 DIABLO
RAPGEF6 PIGC EIF5 ENKD1 KLHDC3 DCP1B DGUOK EIF4E DYRK1B CHSY1 PDCD7 NAA20 AASDH LSM3 KBTBD6 UFSP2 KCTD17 RPL26 XTBD1 ZNF623 NUP85 FAF1 FAM76B ZNF428 TM9SF2
RHOF MTHFR ERAP1 HNRNPUL2-BSCL2 THUMPD1 METTL3 RFNG VCF1 GTF2H2C MIR3153 AREL1 BMS1P4 HNRNPA1P10 DDX50 TTI1 PDCD5 NAA40 CENPQ TULP2 RACK1 CPEB4 SNAR-A1 RNF168 UBR2 IREB2
C1D RABL3 JAGN1 RUVBL1 ZBTB7B COQ10A RNF213 GHITM CA5BP1 CDK11A ZNF142 ACAD8 SLC25A27 RFX1 GOLGA5 CSTPP1 INO80E COG2 SIX4 SEPTIN8 HAUS8 PRKAR1B TXNDC12 STAM2 CDK2AP2
B4GALT7 PRKAB1 FAAP100 AIDA MAN1B1 SHMT2 RBM14 ZNG1F TIPRL AKIRIN1 ZNF548 MTNAP1 RO60 TMEM116 ZRANB3 WASL BLOC1S3 BRMS1 LOC646903 MPHOSPH10 HDAC8 RNF187 MRPL18 OVCA2 RTRAF
MIR4453HG WDR33 NFATC2IP DCAF6 SNX3 UPF3B YY1 TUBD1 WDR4 SESN1 GPN1 SRP54 HNRNPA3 JMJD8 TMEM74 ANKRD17 LTV1 ABLIM2 CDCA7 EMC4 ANKRD1 TMEM214 GALK2 AP3B1 LOC100270804
EFCAB7 MRPL9 POLDIP3 H2BC21 CPOX CNTROB ZNF518A ZNF302 MRPL53 GALNT4 PRR19 MCM10 FBXW7 GAS5 ATP5MC1 ZFP28 IMPACT ERCC6L2 HOXB7 AKAP8 AUP1 NTMT1 C11orf58 BORCS6 FOXH1
USP5 CEP350 CCT6B DPM1 OXA1L ZNF814 HARS1 SLC44A1 GET4 TTC41P UTP20 YIPF4 RMND1 SAP130 ERI2 RCHY1 DNAAF19 RPS13 TXN2 RNF121 CRLS1 ALKBH3 GART SDF4 COPS5
DNAAF5 PSMD6 RALGAPA2 TRIM44 ANKFY1 MEF2D ARFGAP2 ASB13 RPF2 TUBE1 SNHG10 SNX11 USP16 BLOC1S1-RDH5 GOSR1 NPLOC4 DDX39B ORC1 DELE1 LRPAP1 ULK4 CCNL2 SRFBP1 ZNF628 RBM6
ELOA MYO9A ZKSCAN5 TBCD TMUB2 FLJ30679 SIX2 UBXN6 PSAP RPS4Y1 COPS3 LRRC27 TMED4 MRPL3 CDK12 SEC11C C22orf46P IDI1 SP4 GUCD1 NUCLEOLIN LOC728752 ECPAS ORC5 ZNF263
PRADC1 VPS4B MED23 SLC35B4 CNOT4 ASXL1 ANKRA2 FBXO46 YTHDF2 FBXO15 LAMTOR5 DDRGK1 MOK ECH1 IQGAP3 CERT1 DDX1 TMEM242 ZNF2 PTGES3 RINT1 SLC7A5 NMT1 ERP29 ACTR3
RTTN CRADD PHF23 GEMIN4 EED ZNF485 ZNF418 HAX1 NDUFA13 PNISR H2AC19 CCDC59 CDK4 SENP1 TRIM41 NBPF1 DCP1A LINC03042 BRIX1 RAP2B RABGGTA AP5S1 HOXC9 LOC100507564 HMBOX1
RPL3 POFUT1 EEF1D GUK1 ZNF524 HNRNPA2B1 ATP5MF-PTCD1 NELFA GTF3C3 MAP1LC3B DEDD ARFGAP1 ADAT1 SMIM11 SCRN3 TSFM INPP5K SEC61A1 MTRFR BAG1 RNU12 PEPD ZNF225 CLPX WDR31
TRAPPC13 TRUB1 UBR4 YTHDF3 WAPL COX14 FNTB EIF3CL DBF4B NDUFAF3 TSNARE1 RAB5C NACC1 GRK4 ATP5PD DFFB ZNF200 TOM1L2 ANAPC10 PSMC6 TPX2 BRAP PCIF1 SNRPA1 SYNGR4
SNW1 NELFB SAFB POLR3A SNUPN TMEM43 RBM48 TRMT2A ERLIN2 HSPA14 EXOSC4 KDM1A RBM15B KIAA0825 PTPA SYMPK PLEKHA1 TSLIG3B ZBTB4 MED1 LOC100132356 ZNF460 BRPF1 SCAF11 HNRNPA1
KDELR2 SRP9 RPL23A PFDN4 SPATS2 ANKS1A TMTC3 ARRB2 TAF9 METTL4 METTL23 DMPK ARF4 MIR632 HSPB6 INKA2 CARS1 SNHG8 UIMC1 CCDC6 DNAJC14 LIN52 TIMM50 ERCC6L2-AS1 NAA35
LOC100287015 NICN1 HAUS5 RPL8 HNRNPK TRAPPC12 CDKL3 TCHP TEKT4P2 SNORD36B GSTZ1 ATG4B CHMP2A PNPT1 MAMSTR LOC100506469 SLC30A6 CDC42 TRAF6 PEF1 ZNF350 RALBP1 OS9 MIMS1 ATP5ME
CD2BP2 RER1 ARB2A LIN37 RPL21P28 CFL1P1 GDF9 FASTKD1 JRK BTF3L4 ZNF707 NUBP2 EIF3E SEC61B SLC25A11 UBE2V2 ACTMAP PPP1R15B RNPS1 LOC100134868 DYNLT2 ALOXE3 LTO1 DHX36 ZNF223
FASTKD4 CC2D1A NPHP1 TCEA1 SHOC2 CLEC11A ARHGAP1 C3orf18 RITA1 CYSRT1 PUS10 RPL4 PHC3 CCZ1B ATP6V1D ARPC4-TTLL3 EIF5A NAA38 UCHL1 ZFP2 ZFHX2 SMG7-AS1 KIAA1586 LTAP1 C16orf95
FAM227B ZNF213 ZNF805 RANBP2 ENDOV DROSHA NDUFB2 HELQ SCAI POMT2 TM9SF4 SLC25A3 FBXL15 TRIP12 SGF29 ADIPOR2 METTL8 RSRC2 HMMR MINDY4 SELENOF ZBED8L PTDSS1 ZBED6 C1orf122
ZNF274 ASPSCR1 TYW2 GTF2IRD2B SECISBP2 SNORA17A SPACA9 MIR4781 MIR663B CHMP1B CLPB SERPINH1 ZNF451 TCERG1 ZNF697 NAP1L4 HDDC3 RPS29 NEIL1 RUVBL2 COX16 PRDX5 TMEM260 GORAB USP39
NDOR1 DNAJC18 ACAD9 PAPOLG ZFTRAF1 HSCB GFER TCTN3 KIAA1328 MIR4521 EIPR1 MAF1 PAXBP1 ZNF649 CDK19 ZNF337 CRNDE ZNF41 GALNS UBE2G1 LINC00862 RPLP0 HADHB PFN1 NUDT21
FADD PHKA2 RANBP10 DGCR8 DDX27 CNOT10 ZNF181 ZNF24 AP2M1 PABIR1 SRRM1 FAM185A CCDC86 PASK SERPINI1 SCAP COX15 SMC3 KLHL20 RALY RPL32 SCARNA2 EXOC8 TASP1 CFAP20
METTL14 PIP4K2B RFXANK FAM13A TATDN1 SLC15A4 NDUFAF7 PROSER3 TRMT44 H2AC21 SGMS1 AZI2 TMEM138 OXNAD1 MORN4 ATF7 DHFR2 TBC1D2 COQ7 MGST3 METTL18 RABGEF1 ESPL1 LGMN KMT2E
BAZ2A STX5 ATP5MG HUS1 AP5Z1 RPL6 SOX12 BCS1L NXT2 SNRNP200 SNHG5 CES2 TMX2-CTNND1 EIF2S1 TMEM131 STAT6 MIR21 EIF2S2 BRME1 GPN3 GTF3C5 RPL7L1 CAB39L IBTK COG4
RPS26 VPS13B ZGRF1 AURKAIP1 RAB30 BDP1 KDELR1 KLHL11 PSMA5 CCNI HNRNPH3 TRERF1 SPOP SCAF1 LOC554206 PHF8 CCDC142 SDHB CCDC9 MEPCE PURG CNOT11 CCDC77 SH2B1 RTKN
NUP35 KAT8 PARP11 FAM53C SEPTIN7P2 METTL6 LOC100132352 UQCRFS1 ACTR10 SNORD28 BROX SPAG7 DNAJC16 EXOSC5 TMEM259 SELENOH TASOR2 CEP164 FBXW5 LENG1 NDUFB7 CAPNS1 TUSC2 COX7A2L EIF5B
TXNDC15 SLU7 POLR1A KLHL17 TIMM21 MON1A ATL3 PRDM4 ZNF227 TOMM22 WDR82 NAA25 RPLP2 BOLA3 MOSPD3 GPKOW SLC35E1 SPAG16 PSMA6 MRPL49 CSTF3 SNRPB MDP1 NACA ERAL1
ASH1L GLB1L IPO8 ATP8A1 NOP14 TOMM7 BECN1 ZNF205 MIR4519 RPL9 KMT2D MARF1 NDUFS7 FAM204A DCUN1D3 RB1CC1 MIR3648-1 TMEM33 MAEA CCT4 SPRYD4 SDHC PNPO STK36 ZNF551
TBP ZNF579 EMC10 RTEL1-TNFRSF6B RHOT2 C19orf81 MPLKIP RAD18 CDIN1 ZC3H18 CREBL2 RBBP9 MRPL47 ARHGAP24 MRPL10 SKIC3 HCG18 POP1 LOC100130987 HIGD2A CFL1 DPH3 MRPL52 PMS2P3 LUZP6
XRCC2 KDM4C AAAS EMC6 TTLL5 ZNF490 GUF1 MRFAP1L1 RMI1 TMEM256 C1orf159 EPN1 DTX2 GAK NRSN2 DRC7 LOC644961 MTX3 HSD17B4 MED6 SNORD26 AOPEP TTC4 VPS16 ATP6V0D1
CKAP5 SIPA1L3 ATP6V0C TEX22 NUP98 MEF2A FKBP1A H2BC4 MRPS11 ALDH3A1 ATP1A1 BORCS7-ASMT BIRC6 MIR4258 DNAAF8 DUS2 LOC643770 IZUMO4 MRRF TRIM16L ZKSCAN2 DAGLA ZZZ3 TANGO6 MALAT1
POM121C RRM1 RNU11 CDC34 MTERF4 PSMD3 MTRR SP2 RPL18 PDE6D SNRNP25 BTRC ZNRD2 NUCKS1 ELOB MIR3175 MPI DBIL5P MRPS7 CCDC97 CNPY2 ZNF202 RAB2B C16orf86 GLOD4
PYGB ICE1 CDK5RAP1 C1orf174 NAGPA CNOT1 LOC143666 CLEC16A ITPR1 SNF8 RNFT1 NTHL1 TBC1D15 UQCR10 ERC1 BICD2 SLC27A4 FZD2 SCARNA13 PTPN23 UVRAG NUP62 ZNF605 PET117 JMJD6
STRADB IGHMBP2 SLC35H1 EIF3M MFN2 SF3B2 LOC100128398 ARHGAP11B MON2 DIDO1 SNORD12B MINK1 SEC62 SNX19 ZFP3 UNK SF3B5 DMAC2 PRRG2 OPA1 PRKDC NME1-NME2 ZBTB11 MIR4651 ANAPC11
INTS9 STARD7 PRC1 SEC23B LMAN2L TMEM38A LOC285074 RPA2 ADPRS GDE1 PSMB1 GDAP1 RPL37A RNF24 SLC35F5 KRTCAP2 ELP6 TRMU UGGT1 ACBD5 POLR2J4 AP4M1 MRPS22 MEIS1 FGF7P6
NSUN2 FGF7P3 UFM1 RNF216 TMEM102 RBM5 POLR1H PIERCE1 GUSBP11 KLHDC10 PRPF38B FASTKD3 GPATCH2 CEP120 SLC39A10 DRG2 ATP5MC3 THAP1 AMDHD1 SRR TBCK UBE2A NBR2 NAPA CMTR1
ZNF16 GLI4 ATP6AP2 SEMA3B ZSCAN32 UBAP2 SETDB1 ZNF326 MMUT TARBP2 GFUS ARF1 HMGB2 TCTA RUSF1 EIF2B2 AMDHD2 DCTN1 CENPO COQ8A CCZ1 UBE2Z RAB35 PPP1R14B ZNF304
SASH1 PIP5K1A ROMO1 DNAAF4-CCPG1 EXOSC6 HPD KLHL18 EARS2 COQ5 MIA2 VKORC1 BTG1 CAPN10 PHKG2 REXO1 HDAC1 BRD3 GID4 IST1 ATG3 PSMB3 GRPEL2 GPN2 PAFAH2 TBCB
USP34 PHAX ABCA15P TRAP1 EIF4EBP1 RPS20 EMC1 TMEM216 NHLRC2 ANKRD13B TRMT6 TMA16 PRP4K CNST UFD1 DCDC1 WFDC3 RCOR1 ATF2 C3orf38 MIR3651 DNAJB12 ATP5MF CHTOP LOC644656
VPS13D GCC1 PPP2R3B ZNF596 HARBI1 KATNB1 ASB16-AS1 GLG1 CKS2 RPS19 KLHDC4 MIX23 ZNF354C SENP3-EIF4A1 ILF2 RPF1 H2BC17 TIGD4 NDUFV1 LOC100272217 RPGRIP1L LINC01011 H3C13 PTCD2 PAK4
ZDHHC6 LOC100505715 CSKMT SLX1B ZRANB2 ZNF585B PDE8A RPL34 DDX18 CMSS1 TMEM267 STAT3 PPM1G ING3 CDK8 C9orf85 HARS2 DPAGT1 LTN1 PRMT5 UBXN1 SMG8 C22orf23 IFT56 SIRAL1
PIMREG NAGK MVK FAHD2A ACBD3 SUMF1 CNPPD1 RLF CNNM2 PI4KA PPP1R12C DHX37 ATXN7L3B MRPL15 ZKSCAN8 NDUFS5 ZC3H13 EXOC6B RAD51B SH3GL1 ANKMY2 SLC38A9 GARS1 ZBTB3 TMEM143
DNAAF3 NOTCH2NLA MBLAC2 STXBP4 MED4 TSR2 METAP2 KLHL28 LOC100131564 ZKSCAN4 TRMT10A RPL13A COX6B1 CCDC124 ZNF581 PSMB7 SEC14L1 FBXO8 SMIM26 SF1 AHCTF1 PI4KB SNHG11 COPS4 RHCG
PSMC3IP PCTP PANK3 USP48 SMC6 SOCS7 ATAD1 SNORD48 FAM149B1 RAMAC NUP188 PIK3R3 SLC25A21 ALG8 GINS3 DNAJC27 UBE2M VPS4A USF3 ZNF252P-AS1 TNKS POMK BAG5 NUDT13 CTIF
CNPY4 LINC01465 CIAO2A COX17 TIMM10 SF3B6 VTI1B SSR3 ZNF575 MAT2A LOC100093631 EIF3G LOC100507462 WDR7 GNS TIGD7 ELAC2 C20orf96 SERBP1 RPL7 COG1 ERO1B TOGARAM1 MCRS1 IPO11
LMX1B HNRNPA0 HYAL2 DDIAS LRSAM1 SNHG15 TPR ZNF3 RAD17 CDK11B CXXC1 RPP38-DT MYCBP TRAF7 LLGL1 ZNF484 ACTR2 TIMM22 GADD45GIP1 GOLGA1 DALRD3 MDM2 HSP90AB1 THG1L NSUN5P1

Gene list: SIX5_A549_hg19_1
